Therapeutic Target Database, clinical trial target

Drugs by highest clinical status
Phase 3: CK-2017357 (modulator)
Phase 2: CK-2127107 (modulator)

Function: Troponin I is the inhibitory subunit of troponin, the thin filament regulatory complex which confers calcium-sensitivity to striated muscle actomyosin ATPase activity.
Class: Troponin
Synonyms: fTnT; Troponin T, fast skeletal muscle; Troponin I, fast-twitch isoform; Troponin I, fast skeletal muscle; Troponin C, skeletal muscle; TnTf; TNNT3; TNNI2; TNNC2; Fast skeletal muscle troponin T; Beta-TnTF
Gene: TNNC2
Target: Fast skeletal muscle troponin complex (TNNC2)
